# Spemann organizer formation

Organism: Danio rerio
Source: Gene Ontology annotations
Aspect: biological process
Evidence codes: IGI genetic interaction; IMP mutant phenotype

Formation of the specialized region on the dorsalmost side of the embryo that acts as the main signaling center establishing the vertebrate body plan.

Genes annotated directly (4):
- wnt8a (wingless-type MMTV integration site family, member 8a): acts upstream of or within, IGI with ZFIN:ZDB-MRPHLNO-041217-12, ZFIN:ZDB-MRPHLNO-041217-13, ZFIN:ZDB-MRPHLNO-131112-3 PMID:23987510; IMP PMID:23987510
- nkd1 (NKD inhibitor of WNT signaling pathway 1): acts upstream of or within, IMP PMID:17689523
- lypd6 (LY6/PLAUR domain containing 6): acts upstream of or within, IGI with ZFIN:ZDB-MRPHLNO-041217-12, ZFIN:ZDB-MRPHLNO-041217-13, ZFIN:ZDB-MRPHLNO-131112-3 PMID:23987510; IMP PMID:23987510
- nkd2a (NKD inhibitor of WNT signaling pathway 2a): acts upstream of or within, IMP PMID:17689523

Further genes annotated to more specific terms (4):
- foxh1 (forkhead box H1)
- tbxta (T-box transcription factor Ta)
- cftr (CF transmembrane conductance regulator)
- admp (anti-dorsalizing morphogenic protein)

Identifier: GO:0060061
Synonyms: Spemann's organizer formation; Spemann-Mangold organizer formation
Parent terms: is a anatomical structure formation involved in morphogenesis; part of developmental induction
Child terms with annotated genes: Spemann organizer formation at the embryonic shield (4)
